Microneme
Homo sapiens, Enrichr library Jensen COMPARTMENTS

Set type: proteins located in a subcellular compartment
Resource: http://compartments.jensenlab.org/

Genes (79):
18S, ACKR1, AKR1C2, APEH, BAG1, BAG5, CALM1, CALM2, CALM3, CD2, CD44, CD59, CD74, CD9, CD99, CFP, CHCHD5, CLTC, CTSL, EEF1G, EGF, EGR2, F11, FMNL1, FRMD7,
GOLPH3, GYPA, GYPB, HSPA4, IFNG, IL10, IL17A, IL4, KLKB1, L1CAM, MCF2, MICOS13, MPP3, MST1R, MYL12A, MYL12B, MYRF, NKTR, NXN, PCSK6, PDP1, PGAM1, PGK1, PLEK, PLP1,
PPP1R14A, PPP1R3B, PPP1R3C, PRDX1, PSCA, RAB5A, RAB5C, RCC1, RGCC, RHBDL1, ROM1, RPL23, RPS2, SECISBP2, SENP7, SERPINB5, SHMT2, SNRPF, SORT1, ST3GAL1, STX6, THBS2, THBS3, THBS4, TPT1,
TSR1, TUBB, VPS26A, VWF
